microRNA set: ZNF827
Species: Homo sapiens
Database: miEAA, miRTarBase mature

microRNAs (22):
hsa-miR-4643, hsa-miR-4789-3p, hsa-miR-466, hsa-miR-6758-5p, hsa-miR-1252-5p, hsa-miR-520a-5p, hsa-miR-4744, hsa-miR-6739-5p, hsa-miR-16-5p, hsa-miR-101-3p, hsa-miR-3153, hsa-miR-6730-5p, hsa-miR-335-5p, hsa-miR-144-3p, hsa-miR-5584-5p, hsa-miR-6733-5p, hsa-miR-3180-5p, hsa-miR-218-5p, hsa-miR-4311, hsa-miR-6856-5p, hsa-miR-6873-5p, hsa-miR-525-5p
